pentose-phosphate shunt, oxidative branch
Pseudomonas aeruginosa PAO1, Gene Ontology annotations

The branch of the pentose-phosphate shunt which involves the oxidation of glucose 6-P and produces ribulose 5-P, reduced NADP+ and carbon dioxide (CO2).

Identifier: GO:0009051
Synonyms: oxidative branch, pentose pathway; oxidative pentose phosphate pathway; pentose phosphate pathway, oxidative branch; pentose phosphate shunt, oxidative branch; pentose-phosphate pathway, oxidative branch
Parent terms: is a NADPH regeneration; is a carbohydrate derivative metabolic process; part of pentose-phosphate shunt
Aspect: biological process
Evidence codes: IBA biological aspect of ancestor

Genes annotated directly (2):
- PA5439 (glucose-6-phosphate 1-dehydrogenase): involved in, IBA
- zwf (glucose-6-phosphate 1-dehydrogenase): involved in, IBA
